Organism: Schizosaccharomyces pombe
Source: Gene Ontology annotations
Aspect: molecular function
Evidence codes: EXP inferred from experiment; IDA direct assay

Genes annotated directly (2):
- pdp1 (PWWP domain protein Pdp1): enables, IDA PMID:19250904
- crb2 (DNA repair protein): enables, EXP (has input PR:000050530) PMID:17190600; EXP (has input PR:000050533) PMID:17190600; EXP (has input PR:000050536) PMID:17190600

GO term: histone H4K20me2 reader activity
A histone reader that recognizes a histone H4 dimethylated at lysine 20.
Identifier: GO:0140005
Parent terms: is a histone H4 reader activity
